GO0071230 cellular response to amino acid stimulus
Mus musculus, miEAA, miRWalk GO mature

microRNAs (28):
- mmu-miR-15a-5p
- mmu-miR-125b-5p
- mmu-miR-29a-3p
- mmu-miR-124-3p
- mmu-miR-362-5p
- mmu-miR-7b-5p
- mmu-miR-200c-3p
- mmu-miR-29b-3p
- mmu-miR-148a-3p
- mmu-miR-351-5p
- mmu-miR-340-5p
- mmu-miR-298-5p
- mmu-miR-758-3p
- mmu-miR-219a-5p
- mmu-miR-9-5p
- mmu-miR-200b-3p
- mmu-miR-324-3p
- mmu-miR-223-3p
- mmu-miR-200a-3p
- mmu-miR-155-5p
- mmu-miR-141-3p
- mmu-miR-17-5p
- mmu-miR-181a-5p
- mmu-miR-425-5p
- mmu-miR-429-3p
- mmu-mir-483
- mmu-miR-541-5p
- mmu-miR-24-3p
